Gene list: lipid biosynthetic process (GO:0008610)
Species: Drosophila melanogaster
Database: FlyEnrichr library GO Biological Process GeneRIF Predicted zscore
Set type: genes predicted for the term from their co-expression with genes already linked to it

Genes (64):
- Abl (Abl tyrosine kinase)
- Als2 (Amyotrophic lateral sclerosis 2)
- babo (baboon)
- bsf (bicoid stability factor)
- C1GalTA (Core 1 Galactosyltransferase A)
- CG3632 (uncharacterized protein)
- CG42637 (uncharacterized protein)
- cher (cheerio)
- chico (chico)
- Csk (C-terminal Src kinase)
- Dcr-1 (Dicer-1)
- dia (diaphanous)
- dl (dorsal)
- Dscam1 (Down syndrome cell adhesion molecule 1)
- eIF4G1 (eukaryotic translation initiation factor 4G1)
- et (eye transformer)
- Fak (Focal adhesion kinase)
- fog (folded gastrulation)
- Gprk2 (G protein-coupled receptor kinase 2)
- Graf (GTPase regulator associated with FAK)
- Gyc76C (Guanylyl cyclase at 76C)
- HDAC4 (Histone deacetylase 4)
- Hip14 (Huntingtin-interacting protein 14)
- Hnf4 (Hepatocyte nuclear factor 4)
- Ire1 (Inositol-requiring enzyme-1)
- kibra (kibra)
- kuz (kuzbanian)
- l(2)gd1 (lethal (2) giant discs 1)
- LanB1 (LanB1)
- LanB2 (Laminin B2)
- LKRSDH (Lysine ketoglutarate reductase/saccharopine dehydrogenase)
- mbc (myoblast city)
- mnd (minidiscs)
- mop (myopic)
- MTF-1 (Metal response element-binding Transcription Factor-1)
- Myo31DF (Myosin 31DF)
- mys (myospheroid)
- Pak3 (Pak3)
- PAPLA1 (Phosphatidic Acid Phospholipase A1)
- pes (peste)
- Pi3K92E (Phosphatidylinositol 3-kinase 92E)
- Pld (Phospholipase D)
- pnr (pannier)
- Prestin (prestin)
- puc (puckered)
- RasGAP1 (Ras GTPase activating protein 1)
- RecQ5 (RecQ5 helicase)
- RhoGEF2 (Rho guanine nucleotide exchange factor 2)
- Rme-8 (Receptor mediated endocytosis 8)
- RNaseZ (Ribonuclease Z)
- SCAR (SCAR)
- shn (schnurri)
- Sik3 (Salt-inducible kinase 3)
- sktl (skittles)
- Slik (Sterile20-like kinase)
- SREBP (Sterol regulatory element binding protein)
- Stat92E (Signal-transducer and activator of transcription protein at 92E)
- Su(dx) (Suppressor of deltex)
- subdued (subdued)
- Sulf1 (Sulfated)
- tefu (telomere fusion)
- Tig (Tiggrin)
- mTor (mechanistic Target of rapamycin)
- wge (winged eye)
